# PD118309

Organism: Homo sapiens
Source: Probes & Drugs

Targets (7):
- GSK3B (glycogen synthase kinase 3 beta): biochemical pActivity 7.16
- CDK5R1 (cyclin dependent kinase 5 regulatory subunit 1): biochemical pActivity 7.43
- MAPK1 (mitogen-activated protein kinase 1): biochemical pActivity 8.22
- CDK1 (cyclin dependent kinase 1): biochemical pActivity 7.15
- RAF1 (Raf-1 proto-oncogene, serine/threonine kinase): biochemical pActivity 8.52
- CDK5 (cyclin dependent kinase 5): biochemical pActivity 6.8
- MAP2K1 (mitogen-activated protein kinase kinase 1): biochemical pActivity 8.52
